Organism: Homo sapiens
Source: DisGeNET, all sources
Class: Disease or Syndrome

Score 0.3 or more (8):
BAG3 DES CRYAB TTN LDB3 PYROXD1 MATR3 KY

Score 0.1 to 0.3 (10):
FLNC MYOT FHL1 DNAJB6 ACTA1 CFL2 AKT1 PTEN TTR KLHL40

Score below 0.1, mostly text-mined (43):
- ACTB (actin beta)
- LDB3 (LIM domain binding 3)
- GFAP (glial fibrillary acidic protein)
- GTF2H1 (general transcription factor IIH subunit 1)
- SQSTM1 (sequestosome 1)
- PDLIM5 (PDZ and LIM domain 5)
- KHDRBS1 (KH RNA binding domain containing, signal transduction associated 1)
- TARDBP (TAR DNA binding protein)
- NUP62 (nucleoporin 62)
- HSPB8 (heat shock protein family B (small) member 8)
- DCTN4 (dynactin subunit 4)
- ACTC1 (actin alpha cardiac muscle 1)
- ATP2A1 (ATPase sarcoplasmic/endoplasmic reticulum Ca2+ transporting 1)
- CAPN3 (calpain 3)
- CBS (cystathionine beta-synthase)
- COX8A (cytochrome c oxidase subunit 8A)
- CPOX (coproporphyrinogen oxidase)
- CPT1B (carnitine palmitoyltransferase 1B)
- CS (citrate synthase)
- DMD (dystrophin)
- FN1 (fibronectin 1)
- GSN (gelsolin)
- HMBS (hydroxymethylbilane synthase)
- IL1B (interleukin 1 beta)
- LMNA (lamin A/C)
- MYH7 (myosin heavy chain 7)
- NRAP (nebulin related anchoring protein)
- PLN (phospholamban)
- PSME1 (proteasome activator subunit 1)
- TPM2 (tropomyosin 2)
- UCHL1 (ubiquitin C-terminal hydrolase L1)
- USH2A (usherin)
- SLC24A1 (solute carrier family 24 member 1)
- COX5A (cytochrome c oxidase subunit 5A)
- PRDX6 (peroxiredoxin 6)
- WASHC5 (WASH complex subunit 5)
- SYNM (synemin)
- CHD7 (chromodomain helicase DNA binding protein 7)
- SLC7A10 (solute carrier family 7 member 10)
- XIRP2 (xin actin binding repeat containing 2)
- XIRP1 (xin actin binding repeat containing 1)
- ANO5 (anoctamin 5)
- LOC102724560 (cystathionine beta-synthase like)

Disease: Myofibrillar Myopathy
UMLS: C2678065
